microRNA set: IQCA1
Species: Homo sapiens
Database: miEAA, NPInter mature

microRNAs (1):
- hsa-miR-193b-3p
